Set: HTR4/6/7 -> Cation Channels
Species: Homo sapiens
Database: Enrichr library Elsevier Pathway Collection
Set type: genes taking part in a curated pathway
Resource: http://www.transgene.ru/disease-pathways/

Genes (10):
BRAF, HTR7, RAP1A, TRPV1, MAPK1, GNAS, HTR4, KCND2, HTR6, MAP2K2
